Organism: Homo sapiens
Source: Harmonizome dataset GeneRIF Biological Term Annotations
Set type: biological term
Association: gene-biological term associations from literature-supported statements describing functions of genes
Measurement: association by literature curation

Genes (325):
HDAC2, CYP17A1, MAOB, LRRK2, ADCYAP1R1, TLR7, MARVELD1, IL33R, XRCC1, TP53, DICER1, TNF, SULT1E1, SP1, DKK1, GNB3, SHOX, EGFR, TUBB6, KCNH2, NBN, MSH2, APOE, APOA5, HDAC1,
TIMELESS, TFAM, FSHB, CR1, GAD2, HHEX, TPH2, TNFRSF11B, IL1B, MMP9, FRZB, MUC1, PPARG, HSD11B1, LIPE, POMC, CYP21A2, GRIN2B, SELE, NR3C1, SERPINB3, RNF212, SLC6A8, CTLA4, NR1I3,
COL4A3, MTHFR, SLC6A3, G6PD, AQP4, SCAP, AASTH42, LPL, BGLAP, PLA2G7, ESR2, HSPA1B, PDCD1, IDE, IGF1, CRH, AVPR1B, EIF2B5, VEGFA, COMT, COL4A5, IFNG, TIMP1, XPNPEP2, POU3F4,
PPARD, FHIT, HLA-G, CRP, MYT1L, ADCY8, TRB, CCR6, APOA1, CETP, LTA, DIO1, ABCB1, AMER1, TAS2R38, ESR1, HOXB9, ARX, ADIPOQ, STEAP4, CASK, CYP11B2, HLA-DRB4, EGF, ACP1,
BMPR2, FRMD7, TUBB3, DRD2, NPPB, EDA, SLC16A1, CYP1A1, LCT, GRIA3, PROZ, SLC45A2, BIK, F12, PTPN22, NDP, LIN28B, ADORA2A, ESYT3, PLAT, PYY, HTT, MPO, MTTP, UCP1,
MIR518D, HLA-DRB5, HRAS, CYP3A5, DISC1, APOC3, TLR4, WT1, FLNA, RS1, PDYN, INSIG2, CYP2J2, LRP5, ENOX2, OXTR, ITGB3, CFTR, CD40LG, CYP2C19, KRAS, ACE2, SOST, GLA, MAOA,
GPR50, GSTT1, SOX2, DRD4, CNR1, DPP4, PGM1, BRAF, AVP, PSMB9, INSR, NOS2, TBC1D22A, HOXD9, FTO, FASN, RAPGEF6, PTPRR, NPY, WAS, TLR3, NAT2, TLR6, HSD3B1, ACTN3,
CLEC4M, PCDH19, UGT1A1, ASTN2, TNFSF14, F8, PSCA, HTR2A, ABCG8, ERCC1, SOD2, PRKN, ERCC2, INHBB, CNR2, FOXP3, APC, CCL22, CXCL12, NEDD4L, CD14, STAR, RGCC, IL7, RPGR,
IL23R, INS, GRIA4, GSK3B, IL10, SLC6A4, HLA-B, LDLR, CLOCK, HLA-C, ACE, MRC1, CCR2, TLR5, TPMT, ATM, MMP11, SLC6A2, PTGS2, FMR1, ERBB2, COL4A4, TSC2, TP63, VIPR1,
MLH1, GHRL, CYP46A1, LMTK3, RET, NPPC, TNFRSF1B, GSTM1, BRCA1, NR4A2, TNFSF11, SMC1A, BCHE, AMH, GRIA2, PON1, HLA-DRB3, MX1, NAMPT, TNFRSF11A, SELENOS, H19, SERPINE1, ADRB2, TYMS,
CCL2, TRPV1, NTSR1, HERC2, SLC45A3, VDR, LEPR, USF1, SREBF1, PPARA, ITPA, HAVCR1, DKC1, MIR146A, RALBP1, SAT1, NR3C2, HLA-DRB1, IL4, DBH, NHS, BDNF, PHF6, PDE4B, GAL3ST1,
ADCY5, RASA1, CYP3A4, MECP2, BCL2, JAK2, CASP12, SRD5A2, HTR2C, EDNRA, CD52, KCNK3, CYP2E1, HMOX1, XIST, GJB2, CCR5, TGFB1, RETN, CRHR1, UGT1A6, ADH1B, CDKAL1, ATP4A, ACVR1C,
ABCG5, COL1A1, OPRM1, OCA2, CDKL5, MDM2, GNRHR, IL4R, PLS3, UGT2B15, COL12A1, IL6, TMEM43, SCN5A, TYR, ADRA2A, MIF, CHRNA3, LEP, TG, STK11, ADA, DRD1, ALDH2, UBQLN2

Gene list: females
